Organism: Caenorhabditis elegans
Source: WormEnrichr library Coexpression Predicted GO Biological Process 2018
Set type: genes predicted for the term from their co-expression with genes already linked to it

Genes (153):
aat-5 abt-2 abts-3 ace-2 acy-3 adt-2 aldo-1 alp-1 avr-15 B0303.11 bar-1 bli-3 C14H10.3 C18B2.5 camt-1 catp-7 ceh-18 ckr-2 clip-1 cpna-1 csq-1 ctsa-2 ctsa-3.1 deb-1 dgk-1
dlk-1 dop-2 dop-5 dyn-1 eat-6 egl-10 egl-15 egl-19 egl-8 epg-5 eps-8 F21D12.3 fbl-1 frm-3 gap-1 gbb-1 gbb-2 gcy-12 gcy-28 gon-1 gon-2 got-1.2 gpcp-1 grk-2 gtl-1
haf-4 haf-9 hda-4 hif-1 him-4 ida-1 inx-16 itr-1 jph-1 K02F3.2 kcc-1 kcc-2 kin-1 kin-2 kin-29 klf-1 lev-11 lgc-39 lgc-50 lin-14 lin-18 lin-2 madf-9 mans-2 marc-5
mbl-1 mca-2 mca-3 mec-1 mef-2 mgl-2 mlc-1 mrp-1 myo-1 nca-2 ncr-1 nep-2 nhl-1 nhx-8 nkb-1 nkb-3 nlg-1 par-1 pat-12 pat-2 pcp-1 pcp-3 pde-1 pde-4 pde-6
pept-1 pept-3 pgp-10 pgp-3 plc-1 prdh-1 ptl-1 qui-1 R07E3.1 rbc-1 rbf-1 rig-6 saeg-1 slo-1 slo-2 smp-2 snf-3 soc-2 strt-10 tank-1 tat-2 tax-6 tmc-1 tom-1 tpa-1
trak-1 trk-1 tub-2 twk-8 unc-10 unc-103 unc-104 unc-13 unc-14 unc-16 unc-18 unc-2 unc-22 unc-36 unc-43 unc-49 unc-53 unc-68 unc-7 unc-79 unc-80 unc-82 unc-9 vab-19 vha-5
vha-6 Y70G10A.3 Y92H12A.2

Gene set: cellular divalent inorganic cation homeostasis (GO:0072503)
